Organism: Gallus gallus
Source: Gene Ontology annotations
Aspect: biological process
Evidence codes: IBA biological aspect of ancestor; IEA electronic annotation

Genes annotated directly (4):
- CETP (cholesteryl ester transfer protein): involved in, IBA
- ANGPTL3 (angiopoietin like 3): involved in, IBA; IEA
- TLCD2 (TLC domain containing 2): involved in, IBA
- TLCD1 (TLC domain containing 1): involved in, IBA; IEA

Genes annotated directly: involved in, IEA (10):
- ABCA1 (ATP binding cassette subfamily A member 1)
- ABCB11 (ATP binding cassette subfamily B member 11)
- ABCG1 (ATP binding cassette subfamily G member 1)
- APOA1 (apolipoprotein AI)
- HNF4A (hepatocyte nuclear factor 4 alpha)
- LIPG (lipase G, endothelial type)
- OSBPL10 (oxysterol binding protein like 10)
- OSBPL11 (oxysterol binding protein like 11)
- OSBPL9 (oxysterol binding protein like 9)
- SLC25A46 (solute carrier family 25 member 46)

GO term: phospholipid homeostasis
Any process involved in the maintenance of an internal steady state of phospholipid within an organism or cell.
Identifier: GO:0055091
Parent terms: is a lipid homeostasis
